GAD Gene-Disease Associations
Organism: Homo sapiens
Source: Harmonizome
Gene-disease associations curated from genetic association studies

delirium tremens, alcohol-induced; alcohol withdrawal: SLC6A3
  disease cluster belonging to disease group chemdependency (Genetic Association Database)
side-effects of clozapine: DRD4
  disease cluster belonging to disease group psych (Genetic Association Database)
idiopathic premature ovarian failure: ESR1
  disease cluster belonging to disease group reproduction (Genetic Association Database)
arteriosclerosis; mucocutaneous lymph node syndrome: MBL2
  disease cluster belonging to disease group cardiovascular (Genetic Association Database)
cell transformation, neoplastic; leucocytosis; leukemia; leukocytosis; polycythemia vera; primary myelofibrosis; vascular diseases: JAK2
  disease cluster belonging to disease group cancer (Genetic Association Database)
aneurysm, dissecting; aortic aneurysm, thoracic;: TGFBR1, TGFBR2
  disease cluster belonging to disease group cardiovascular (Genetic Association Database)
protein c: BAZ1B, EDEM2, PROC, PROCR
  disease cluster belonging to disease group cardiovascular (Genetic Association Database)
unexplained foetal loss: F2, F5, PROCR
  disease cluster belonging to disease group reproduction (Genetic Association Database)
adenocarcinoma, mucinous; carcinoma; cystadenocarcinoma; ovarian neoplasm; ovarian neoplasms: CYP1A1
  disease cluster belonging to disease group cancer (Genetic Association Database)
esophageal cancer and lung cancer: CYP2E1
  disease cluster belonging to disease group cancer (Genetic Association Database)
adenocarcinoma; lung neoplasms; lymphatic metastasis: BRAF, EGFR, KRAS
  disease cluster belonging to disease group cancer (Genetic Association Database)
estrogen and estrogen/testosterone ratio: CYP19A1
  disease cluster belonging to disease group metabolic (Genetic Association Database)
adenocarcinoma, follicular; carcinoma, papillary; thyroid neoplasms: GSTM1, GSTT1
  disease cluster belonging to disease group cancer (Genetic Association Database)
asthma; diseases in twins;: PHF11
  disease cluster belonging to disease group immune (Genetic Association Database)
cervical intraepithelial neoplasia; cervical neoplasm; neoplasm invasiveness; uterine cervical neoplasms: CYP1A1
  disease cluster belonging to disease group cancer (Genetic Association Database)
birth weight; fetal alcohol syndrome; fetal growth retardation; intrauterine growth retardation; syndrome; fetal, alcohol (dysmorphic): ADH1B
  disease cluster belonging to disease group unknown (Genetic Association Database)
hiv/siv infection: CCL5, CCR2, CX3CR1, CXCR4
  disease cluster belonging to disease group infection (Genetic Association Database)
endothelial dysfunction in normal humans.: ACE
  disease cluster belonging to disease group cardiovascular (Genetic Association Database)
respiratory syncytial virus infection: SFTPA1, SFTPD
  disease cluster belonging to disease group other (Genetic Association Database)
chronic renal failure; kidney failure, chronic; nephritis, interstitial: ACE, AGT, AGTR1
  disease cluster belonging to disease group renal (Genetic Association Database)
birth weight; hyperbilirubinemia, neonatal: ADA, G6PD, SLCO1B1, U2AF1, UGP2, UGT1A1
  disease cluster belonging to disease group metabolic (Genetic Association Database)
diabetes mellitus, type 2; metabolic syndrome x; obesity: ENPP1
  disease cluster belonging to disease group metabolic (Genetic Association Database)
alcoholism; stomach neoplasms: CYP1A1, CYP2E1, GSTM1, NAT1
  disease cluster belonging to disease group cancer (Genetic Association Database)
deep vein thrombophilia: MTHFR
  disease cluster belonging to disease group other (Genetic Association Database)
arthritis, rheumatoid; myocardial infarction: LGALS2, LTA
  disease cluster belonging to disease group immune (Genetic Association Database)
hypertrophy: MBL2
  Hypertrophy is the increase in the volume of an organ or tissue due to the enlargement of its component cells. (Experimental Factor Ontology, EFO_0002460)
cervical neoplasm; papillomavirus infections; tumor virus infections; uterine cervical neoplasms: HLA-A, HLA-B, HLA-C, MICA, TNF, TP53
  disease cluster belonging to disease group cancer (Genetic Association Database)
coronary artery disease; disease susceptibility: ABCA1, GSTM1, GSTT1, PON1
  disease cluster belonging to disease group cardiovascular (Genetic Association Database)
placental vascular complications: F2, F5, FGB, MTHFR
  disease cluster belonging to disease group hematological (Genetic Association Database)
breast neoplasms; lymphatic metastasis; mammary neoplasms: BRCA1
  disease cluster belonging to disease group cancer (Genetic Association Database)
